negative regulation of autophagosome assembly
Canis lupus familiaris, Gene Ontology annotations

Any process that stops, prevents or reduces the frequency, rate or extent of autophagosome assembly.

Identifier: GO:1902902
Synonyms: down regulation of autophagic vacuole assembly; down regulation of autophagosome biosynthesis; down regulation of autophagosome formation; down-regulation of autophagic vacuole assembly; down-regulation of autophagosome biosynthesis; down-regulation of autophagosome formation
Parent terms: is a negative regulation of macroautophagy; is a negative regulation of organelle assembly; is a regulation of autophagosome assembly
Regulates: negatively regulates autophagosome assembly
Aspect: biological process
Evidence codes: IBA biological aspect of ancestor; IEA electronic annotation

Genes annotated directly (3):
- MTM1 (myotubularin 1): involved in, IBA; IEA
- PHF23 (PHD finger protein 23): involved in, IBA; IEA
- TMEM39A (transmembrane protein 39A): involved in, IBA; IEA

Genes annotated directly: involved in, IEA (6):
NUPR1 LRRK2 SCFD1 SMCR8 PINK1 FEZ2
